# APC C:Cdc20 mediated degradation of Cyclin B

Organism: Rattus norvegicus
Source: Reactome, Enrichment Map gene sets
Note: members projected from human orthologs

Genes (23):
Anapc1, Anapc10, Anapc15, Anapc16, Anapc2, Anapc4, Anapc5, Anapc7, Ccnb1, Cdc16, Cdc20, Cdc23, Cdc26, Cdc27, Cdk1, Rps27a, Ubb, Ubbl1, Ubc, Ube2c, Ube2d1, Ube2e1, Ube2s

Identifier: R-RNO-174048.1
